# Rhinovirus B 2A

Organism: Homo sapiens
Source: Enrichr library Virus-Host PPI P-HIPSTer 2020
Set type: human proteins that interact, or are predicted to interact, with a virus or viral protein
Resource: http://phipster.org/

Genes (17):
YWHAB NPM1 FN1 SFN YWHAE GRB2 YWHAZ STAT1 STAT3 YWHAH BRCA1 YWHAG ARHGEF4 SUMO2 YWHAQ ATM SRC
